GO term: diacylglycerol O-acyltransferase activity
Species: Drosophila melanogaster
Database: Gene Ontology annotations
Description: Catalysis of the reaction: acyl-CoA + 1,2-diacylglycerol = CoA + triacylglycerol.
Identifier: GO:0004144
Parent terms: is a acylglycerol O-acyltransferase activity
Aspect: molecular function
Evidence codes: IBA biological aspect of ancestor; IDA direct assay; IEA electronic annotation; ISS sequence or structural similarity

Genes annotated directly (4):
- Dgat2 (Diacylglycerol O-acyltransferase 2): enables, ISS; IBA
- mdy (midway): enables, IDA PMID:11973306; IEA; IBA
- CG1946 (uncharacterized protein): enables, ISS; IBA
- CG1941 (uncharacterized protein): enables, ISS; IBA
